Organism: Rattus norvegicus
Source: Alliance of Genome Resources disease annotations
Evidence codes: IEA electronic annotation

Associated genes (24):
- Bcl2l2 (Bcl2-like 2): marker via orthology, IEA based on BCL2L2 (Hsa)
- Bcl6 (BCL6, transcription repressor): implicated via orthology, IEA based on BCL6 (Hsa) | marker via orthology, IEA based on BCL6 (Hsa)
- Card11 (caspase recruitment domain family, member 11): implicated via orthology, IEA based on CARD11 (Hsa)
- Cd22 (CD22 molecule): implicated via orthology, IEA based on CD22 (Hsa)
- Cd40 (CD40 molecule): implicated via orthology, IEA based on CD40 (Hsa)
- Cd79b (CD79b molecule): implicated via orthology, IEA based on CD79B (Hsa)
- Dicer1 (dicer 1 ribonuclease III): marker via orthology, IEA based on DICER1 (Hsa)
- Ezh2 (enhancer of zeste 2 polycomb repressive complex 2 subunit): marker via orthology, IEA based on EZH2 (Hsa)
- Fcgr2a (Fc gamma receptor 2A): implicated via orthology, IEA based on FCGR2A (Hsa)
- Fcgr2al1 (Fc gamma receptor 2A like 1): implicated via orthology, IEA based on FCGR2A (Hsa)
- Gstm1 (glutathione S-transferase mu 1): implicated via orthology, IEA based on GSTM1 (Hsa)
- Gstm2 (glutathione S-transferase mu 2): implicated via orthology, IEA based on GSTM1 (Hsa)
- Gstp1 (glutathione S-transferase pi 1): implicated via orthology, IEA based on GSTP1 (Hsa)
- Gstt1 (glutathione S-transferase theta 1): implicated via orthology, IEA based on GSTT1 (Hsa)
- Icam1 (intercellular adhesion molecule 1): marker via orthology, IEA based on ICAM1 (Hsa)
- Il21r (interleukin 21 receptor): implicated via orthology, IEA based on IL21R (Hsa)
- Irf4 (interferon regulatory factor 4): marker via orthology, IEA based on IRF4 (Hsa)
- Mki67 (marker of proliferation Ki-67): marker via orthology, IEA based on MKI67 (Hsa)
- Mthfr (methylenetetrahydrofolate reductase): implicated via orthology, IEA based on MTHFR (Hsa)
- Myd88 (MYD88, innate immune signal transduction adaptor): implicated via orthology, IEA based on MYD88 (Hsa)
- Nfkbia (NFKB inhibitor alpha): implicated via orthology, IEA based on NFKBIA (Hsa)
- Prdm1 (PR/SET domain 1): marker via orthology, IEA based on PRDM1 (Hsa)
- Smurf2 (SMAD specific E3 ubiquitin protein ligase 2): implicated via orthology, IEA based on Smurf2 (Mmu)
- Tp53 (tumor protein p53): implicated via orthology, IEA based on Trp53 (Mmu)

Disease: diffuse large B-cell lymphoma
A large B-cell lymphoma that is consisting of medium-sized to large B cells with a diffuse growth pattern.
Identifier: DOID:0050745
Synonyms: diffuse histiocytic lymphoma; diffuse histiocytic lymphomas; diffuse large cell lymphoma; diffuse large-cell lymphomas; diffuse large lymphoid lymphoma; DLBCL
Parent terms: is a large B-cell lymphoma
